abnormal osmotic stress response
Drosophila melanogaster, FlyBase phenotype annotations (phenotypic class, or the anatomical structure affected)

Phenotype that is any abnormality in response to osmotic stress (GO:0006970). 'response to osmotic stress' is defined as: 'Any process that results in a change in state or activity of a cell or an organism (in terms of movement, secretion, enzyme production, gene expression, etc.) as a result of a stimulus indicating an increase or decrease in the concentration of solutes outside the organism or cell.'

Identifier: FBcv:0000409
Synonyms: osmotic stress response defective
Parent terms: is a abnormal stress response
Aspect: phenotypic class

Genes whose perturbation gives this phenotype (12):
- iPLA2-VIA (calcium-independent phospholipase A2 VIA): iPLA2-VIA<EY05103> (progressive) PMID:26001724
- Mekk1 (Mekk1): Mekk1<Ur36> PMID:11574474
- mir-14 (mir-14 stem loop): mir-14<Δ1> PMID:12725740
- NFAT (NFAT nuclear factor): NFAT<Δab> (larval stage) PMID:17368199
- Obp59a (Odorant-binding protein 59a): Obp59a<2> (adult stage) PMID:30230472; Obp59a<1> (adult stage) PMID:30230472
- p38a (p38a MAP kinase): p38a<1> PMID:21737674
- p38b (p38b MAP kinase): p38b<d27> (recessive) PMID:19917724
- Pink1 (PTEN-induced putative kinase 1): Pink1<5> PMID:16672981
- Ric (Ras-related protein interacting with calmodulin): Ric<2> PMID:21737674; Ric<1> PMID:21737674
- snoRNA:Psi28S-1153 (ncRNA): snoRNA:Ψ28S-1153<+t1.7> (female) PMID:32080190
- sturkopf (sturkopf): sturkopf<35.7> PMID:30917324
- tyn (trynity): tyn<1> (first instar larval stage, recessive) PMID:30576352
